TG(22:5(4Z,7Z,10Z,13Z,16Z)/15:0/18:4(6Z,9Z,12Z,15Z))
Homo sapiens, Harmonizome dataset HMDB Metabolites of Enzymes

Link: http://www.hmdb.ca/metabolites/HMDB54919
Set type: metabolite
Association: protein-metabolite associations by manual literature curation
Measurement: association by literature curation

Genes (34):
APOA1, APOA4, APOA5, APOB, APOC3, APOE, CD36, CEL, CES1, CETP, CPT1A, CPT1B, CPT2, DGAT1, DGAT2, LIPA, LIPC, LIPE, LIPF, LIPG, LPL, MGLL, MOGAT1, MOGAT2, MOGAT3,
MTTP, P4HB, PLB1, PNLIP, PNLIPRP1, PNLIPRP2, PNPLA3, PNPLA4, SLC27A1
